Organism: Drosophila melanogaster
Source: Alliance of Genome Resources curated wild-type expression

Genes expressed here (40):
- fuss (fussel): (third instar larval stage, immunohistochemistry) PMID:30730884
- Gr22b (Gustatory receptor 22b): (third instar larval stage, in situ reporter) PMID:22031876
- Gr22d (Gustatory receptor 22d): (third instar larval stage, in situ reporter) PMID:22031876
- Gr22e (Gustatory receptor 22e): (third instar larval stage, in situ reporter) PMID:22031876
- Gr23a (Gustatory receptor 23a): (third instar larval stage, in situ reporter) PMID:22031876
- Gr28b (Gustatory receptor 28b): (third instar larval stage, in situ reporter) PMID:22031876; (third instar larval stage, in situ reporter) PMID:30086130
- Gr2a (Gustatory receptor 2a): (third instar larval stage, in situ reporter) PMID:22031876
- Gr32a (Gustatory receptor 32a): (third instar larval stage, in situ reporter) PMID:22031876
- Gr33a (Gustatory receptor 33a): (third instar larval stage, in situ reporter) PMID:22031876
- Gr39a (Gustatory receptor 39a): (third instar larval stage, in situ reporter) PMID:22031876
- Gr39b (Gustatory receptor 39b): (third instar larval stage, in situ reporter) PMID:22031876
- Gr43a (Gustatory receptor 43a): (third instar larval stage, in situ reporter) PMID:23850280; (third instar larval stage, in situ reporter) PMID:22031876; 1 more
- Gr57a (Gustatory receptor 57a): (third instar larval stage, in situ reporter) PMID:22031876
- Gr58b (Gustatory receptor 58b): (third instar larval stage, in situ reporter) PMID:22031876
- Gr59d (Gustatory receptor 59d): (third instar larval stage, in situ reporter) PMID:22031876
- Gr66a (Gustatory receptor 66a): (third instar larval stage, in situ reporter) PMID:22031876; (third instar larval stage, in situ reporter) PMID:23850280
- Gr77a (Gustatory receptor 77a): (third instar larval stage, in situ reporter) PMID:22031876
- Gr93a (Gustatory receptor 93a): (third instar larval stage, in situ reporter) PMID:22031876
- Gr93b (Gustatory receptor 93b): (third instar larval stage, in situ reporter) PMID:22031876
- Ir100a (Ionotropic receptor 100a): (third instar larval stage, in situ reporter) PMID:30315166
- Ir20a (Ionotropic receptor 20a): (third instar larval stage, in situ reporter) PMID:30315166
- Ir48b (Ionotropic receptor 48b): (third instar larval stage, in situ reporter) PMID:30315166
- Ir48c (Ionotropic receptor 48c): (third instar larval stage, in situ reporter) PMID:30315166
- Ir51b (Ionotropic receptor 51b): (third instar larval stage, in situ reporter) PMID:30315166
- Ir60b (Ionotropic receptor 60b): (third instar larval stage, in situ reporter) PMID:30315166
- Ir60c (Ionotropic receptor 60c): (third instar larval stage, in situ reporter) PMID:30315166
- Ir60d (Ionotropic receptor 60d): (third instar larval stage, in situ reporter) PMID:30315166
- Ir60e (Ionotropic receptor 60e): (third instar larval stage, in situ reporter) PMID:30315166
- Ir67b (Ionotropic receptor 67b): (third instar larval stage, in situ reporter) PMID:30315166
- Ir67c (Ionotropic receptor 67c): (third instar larval stage, in situ reporter) PMID:30315166
- Ir76b (Ionotropic receptor 76b): (third instar larval stage, in situ reporter) PMID:30315166
- Ir7a (Ionotropic receptor 7a): (third instar larval stage, in situ reporter) PMID:30315166
- Ir7f (Ionotropic receptor 7f): (third instar larval stage, in situ reporter) PMID:30315166
- Ir7g (Ionotropic receptor 7g): (third instar larval stage, in situ reporter) PMID:30315166
- Ir92a (Ionotropic receptor 92a): (third instar larval stage, in situ reporter) PMID:30315166
- Ir94a (Ionotropic receptor 94a): (third instar larval stage, in situ reporter) PMID:30315166
- Ir94b (Ionotropic receptor 94b): (third instar larval stage, in situ reporter) PMID:30315166
- Ir94f (Ionotropic receptor 94f): (third instar larval stage, in situ reporter) PMID:30315166
- Ir94g (Ionotropic receptor 94g): (third instar larval stage, in situ reporter) PMID:30315166
- Ir94h (Ionotropic receptor 94h): (third instar larval stage, in situ reporter) PMID:30315166

Further genes annotated to more specific terms (2):
Gr93d Gr9a

Structure: larval gustatory receptor neuron of the dorsal pharyngeal sense organ
Gustatory receptor that innervates the larval dorsal pharyngeal sense organ.
Identifier: FBbt:00100147
Synonyms: gustatory receptor neuron of the epiphysis
Parent terms: is a sensory organ cell; is a larval pharyngeal gustatory receptor neuron
Child terms with annotated genes: larval dorsal pharyngeal gustatory receptor neuron DP1 (13); larval dorsal pharyngeal gustatory receptor neuron DP2 (5); larval dorsal pharyngeal gustatory receptor neuron DP3 (4); larval dorsal pharyngeal gustatory receptor neuron DP4 (1); larval dorsal pharyngeal gustatory receptor neuron DP5 (1)
